Factor: PBX3 (PBX homeobox 3) (part 3 of 4)
Species: Homo sapiens
Database: GTRD 20.06
Method: at least one ChIP-seq meta-cluster of the factor in the promoter, -1000 to +100 bp from the transcription start site

Bound genes, continued:
ENSG00000256632 ITGB1-DT TYW1B TRIM36 MARCHF5 LITATS1 B3GALNT2 BMI1 ENSG00000272894 CENPT MICU3 MTHFR PLCL2 ENSG00000279140 RNF5 WDR70 LARP1 LRP3 DENND1B ZNF503-AS2 FGD5-AS1 HLA-DMA ENSG00000237609 NSMF ABCD3
CSRP2 HIPK1 AL358472.4 PLK2 NDUFS8 ZNF416 AC108482.1 NEIL1 S1PR1 C2CD2L AC011700.1 ENSG00000245322 TAF15 RBMS3-AS3 MACC1 PFN2 APEH PDGFD ZNF205 CALR PARP15 KIAA1586 BFAR SETD1A ZPLD1
SLC11A2 NCAPG2 MIR107 ZNF789 SAMMSON RPL18A MIR4449 CS ENSG00000268173 MIA AC012368.1 MMP24OS TRMT10C FAT1 ZNF747-DT IP6K2 DCXR LPGAT1-AS1 CYB5A WDR43 ENSG00000231579 CNOT2 hsa-mir-423 ABRACL PHRF1
BICD1 NKRF LRIG2-DT ETHE1 ILF2 PLK4 RBX1 RNU6-1025P XXYLT1 ITGA5 BRD7 ENSG00000200084 PSD3-AS1 ARHGAP33 FRG1CP TRAPPC6B SELENOT LOC100419704 CSE1L-DT COPS7A GREP1 OSBPL6 PLAU GOLGB1 FNTA
FILIP1 KCNAB1 AC099524.1 ENSG00000257252 TTC14-DT LSM14B CDKN1C GPR146 SELENOO DLGAP1 TRAF3IP2 GNS ING2 AC068295.1 ENTPD1-AS1 KHK PPP6R3 AACS NOTCH2 MPP3 TG BDH1 PRPF40A TRAM1 MARCHF10
AC135178.4 DIAPH3 LGMN ENSG00000280326 H2AC11 ENSG00000254979 TM2D3 AK7 FRRS1 TRUB1 ING5 XRCC4 PRR7 LTA4H CRLF3 NUP54 LINC03040 COPS2 SNORA26 RNU6-920P COLQ GSTM2 FCRLB EPS8L2 MAFK
ZNF639 LOC105378482 GAPVD1 LNX2 MIR31HG NFE2L2 ENSG00000259380 PRICKLE4 MGAT2 CPSF4 PIP5KL1 CACNB2 FAAP24 VSIG10L PNPLA7 NRF1 OR6R1P ZNF764 ENSG00000263809 TLX1NB AC092675.1 RAB8A DARS1-AS1 FRG1BP CDC16
RIN3 RNF113A LRATD1 SUCLG1 AC091705.1 TMEM175 CDKN1A NAPEPLD LOC105374409 AC018521.3 BOD1 ENSG00000244649 DNAJC19 TBX3 PLEKHG4 HEY2 TRAJ12 LAMTOR5-AS1 PACSIN2 TP53BP1 PURA AC005537.1 ENSG00000278013 PUS7L ENSG00000253553
MARF1 INTS6L-AS1 CWC27 AP000757.2 SLC35E3 RCOR2 BZW1 MCUB SCAF11 PPIP5K2 PTEN PRELID3A ENSG00000233117 MEGF11 GRAMD1C ETV6 ENSG00000225879 GRIPAP1 ACER2 COX6A1 PRND COPE ERAL1 CLU AC009163.6
SNORD104 ETFBKMT ENSG00000273004 ENSG00000223458 SLC39A8 ENSG00000251437 AC103591.3 KATNA1 HSPA2-AS1 GPER1 SLC67A1 AC044849.1 PDE4B LOC124900193 CPSF6 TILRLS ENSG00000261265 NNMT SLC19A2 TMEM230 LOC124900637 ENSG00000254892 IFT88 ZNF114 KLF7
LOC124905068 ING1 FRG1HP BLK MAPK8IP3 PPP1R12C OXSM UBQLN4 TNFAIP8 KRT8P5 EVI2A AC069209.1 TM2D1 LMX1B ARPP21-AS1 ENSG00000231102 FPGS DUSP8 KLF17P2 ENSG00000231770 ENSG00000266950 RBFOX2 HSPA1B MED26 PKP4
ZFAND5 FSTL5 TCAM1P ENSG00000233255 AARS1 KDM4D RIT1 TARBP2 SENP2 AKT1S1 SLC25A11 CCNG1 EIF1AD ENSG00000228236 ADARB2-AS1 ACOT13 TEX10 SEPTIN7P1 PLEKHA6 YIPF1 NCF2 BRIP1 CLDN14-AS1 MZT2B LOC153910
IQGAP1 EFNA5 CCNQ ENSG00000236269 DDX46 ANK3 COA5 B4GALT7 LMTK1 ENSG00000253390 PERM1 SLC25A27 AC020922.4 PAFAH1B1 LOC124902629 ENSG00000279845 ROPN1L SNHG8 NABP1 AP001062.2 EEF1G CCBE1 ENSG00000277188 MT-TR HBS1L
TTC39C-AS1 CIZ1 PIGBOS1 LOC100420254 SH3BP1 TRIM21 FLJ33534 ENSG00000271100 FAM228B CTNS CKAP2 ENSG00000164393 SNRNP25 PHF20L1 ARAP2-AS1 UBP1 LINC01392 RNU7-124P RNU7-96P AL157392.4 DLGAP5 ENSG00000224933 LOC105370185 UQCC1 ANKRD27
ENSG00000233672 MIR633 PPP1R7 RSPRY1 CCNJ CARD10 AL353708.3 SYF2 FRYL ARL6IP5 FASTK ENSG00000255606 SYNGAP1 AC091564.2 PPFIA3 SQLE-DT ENSG00000267282 GRM3 LDAF1 WDR1 DAGLB AP003419.2 ENSG00000223470 RRAGC ZNF141
CUL2 PIRAT1 NINJ2-AS1 LAD1 THAP9-AS1 LINC02709 TRIM6 BABAM1 YAP1 FBXO5 ARL6IP1 ENSG00000272853 AC074212.1 JADE1 HAVCR1 LIMS1 GRK3-AS1 ENSG00000224208 GART ENSG00000256155 IBA57 SPPL2A BUB1 ZNF638 CH25H
LINC01585 SEMA4D AC011445.2 ENSG00000120709 AC084871.1 NDUFB5 RFC2 CEP112 ENSG00000256196 ITPR1-DT RHOH TRAJ27 ATP5IF1 ZDHHC7 ENSG00000241641 ENSG00000280331 DLK2 RPSA SHQ1 HOXA6 MICU1 JUP MATCAP2 ENSG00000228111 TMBIM6
TMEM259 ZBTB20-AS4 ENSG00000278050 RNF167 SLC25A46 SH3BP2 ENSG00000255763 RPS6KA3 HEXIM2 RBM17 PCDH10 LIMD2 RAP2A SMAD4 MYL5 BLTP1 PSORS1C1 RO60 ULK1 NDUFB9 UBR7 LOXL2 ACSL4 AL080276.2 LHFPL3-AS1
RN7SL531P LEF1 ZNF385D-AS2 MR1 C2orf76 ASAP1 LURAP1L-AS1 TAF5 MIRLET7IHG BORCS5 UBASH3B CORO7-PAM16 EIF4E1B MAGEC1 LRRC40 WNT5A SLC2A1-DT FRMD4A MRPL2P1 MCM8-AS1 ENSG00000258876 BOLA1 ZNF44 CCDC174 NAP1L3
AL359915.1 ITGB5 ENSG00000274864 AC026124.2 AC108449.2 TTLL5 ANKRD13A MTMR1 CYSTM1 BPNT2 ENSG00000203706 MIR583HG DNAH8 MLF2 MIR5787 MICALL1 ENSG00000283472 LOC105274304 NFKBIL1 DDX21 RAB11B-AS1 LMBR1 IGLV4-69 CORO7 DNAJC5
TMEM203 TXK AC106028.4 AC127522.1 PRR14L MAPK1 RREB1 PRMT1 YIPF3 SLC30A10 GFRA1 LOC124904631 BUD13 CHCHD6 NDUFV3 CLEC4A KLHL7 S100A11 PABPN1 AC245014.1 FBXO11 LINC01531 CYTIP RPPH1 CYP3A5
ATP6V0E1 MPPED2 VPS4A MRFAP1L1 HEATR5A-DT SCP2 ATRN G6PC3 DYNC1LI2 SLC13A4 DMTF1 HTT-AS SNORD110 ESRRA CBLB NBPF26 TRIR IFT20 RSPH1 FREM2 NUP62 MARCHF4 PSMF1 DAZAP2 AC005999.1
RAD54B ENSG00000258728 MIR5094 CHD7 CASS4 AP1AR LIX1L-AS1 ANTXR2 TBX21 RAD21L1 PRKAR2B MYCBP2 RNA5SP240 KIN SNRPD3 ATP8B1 LOC124900275 RN7SL832P TSACC RECQL RNA5S12 RN7SKP13 ITGB2-AS1 NUDT4 CALM2
SVOP RP2 CACHD1 DBF4B LINC02608 ITFG1 SPATS2L PLEKHG2 ENSG00000258082 ARNT SGTB SAXO6 GALNS BCAP29 ENSG00000198923 FBXO7 ABCC1 ENSG00000262587 COL14A1 CNNM4 RTEL1-TNFRSF6B FCGR2A ID2 ARL5B SIX2
LNP1 LINC02609 ENPP6 AC011595.2 ID2-AS1 CTB-30L5.1 MGAT4C MCEE ENSG00000280571 DSCR9 ZC3H18 ENSG00000233275 MRPS23 TJP3 ABHD17B LOC124909496 PADI2 GABARAPL1 ENSG00000179082 GRHL2 LOC124902769 ERLN RNF14 DNAH2 AC009961.1
PCDHGB7 MACO1 AC113615.1 EVA1A-AS FHIP1A NTMT1 ARID3B ZNF786 LIMS1-AS1 PRPSAP2 MVK AL160408.4 FLNA ALDH9A1 RNF34 DMAC2 IL6ST-DT RN7SL518P MSH5 PXMP2 EVI5L LINC01970 BTNL2 ENSG00000279071 MIR4289
PITX1-AS1 MIR3681HG AC099788.1 UBXN7 WDFY4 MS4A1 SCN1B CEP164 PCGF3-AS1 MIR4492 ZNF653 EMSY USP34-DT VMA21 GDI1 ENSG00000236591 SETD5 KDM6B MYH9 MAP3K21 ENSG00000272273 ZFAND3 AC023389.1 LDB1 NEUROD4
LINC02547 RWDD1 DDX56 PLEKHA4 SLC12A7 ACOT7 FSIP1 ENSG00000268400 SNX6 PKM MIR4292 LINC01115 PASK APC FERMT3 CTDSPL2 EGR1 ENSG00000259720 IL9R ENSG00000253118 ENSG00000234896 DNAJB2 UBOX5 ENSG00000225138 NANOS1
PARPBP ENSG00000277782 ELOC IRAK1BP1 TYW3 ENSG00000248015 ANXA6 RBM34 ELOA ZNF781 ST18 AFAP1 DEGS2 DHX58 PKP3 ENSG00000273047 E2F3 GALT ZNF687 DLG4 TAF13 CAPN1-AS1 KRABD2 BABAM2 NEDD9
FRMD4B POLR2E ZSCAN25 ALG1 MYH10 INTS4 TLN1 AL365436.2 MT-ND6 RBM27-POU4F3 ENSG00000260018 NME1 FXYD6-AS1 ZBTB1 IL16 PARP3 CLK3 ENSG00000266969 LHFPL2 RPGRIP1L ENSG00000257935 TSC22D2 POLR3GL TMED4 SDK1-AS1
ZNF460 CRYGC PRAME CD163 LIG1 NGRN LYPD3 SMIM7 RNU6-993P DOP1B DEXI ENSG00000244283 ENSG00000235494 TM4SF1-AS1 RANBP2 CDC25B BDKRB1 POLG-DT LINC02274 CCNDBP1 PPBPP2 HIGD1A GUCD1 LINC01011 LCLAT1
DUSP14 FAM131C ZNF747 LINC01572 RBM15 MAP3K7 AC145285.6 TNPO2 KLF6 KAT14 AL161640.1 C9orf163 PTPRB PANK3 SNHG7 STRA6 EHD1 AP001266.1 CDK2AP2 AC027307.1 AL138895.1 GHR HADHB ST8SIA4 PEX3
FOXO6-AS1 LOC100421400 ENSG00000228404 CPN2 LINC01623 MIMS1 MRNIP-DT AP001363.2 AZI2 C9orf85 GSE1-AS1 SMYD3-AS1 VPS16 SDCBP2 KRT18P12 STT3A PDHX ENSG00000257275 SLCO4C1 AC009560.1 RFXANK ENSG00000270136 IARS1 ENSG00000230658 RN7SL299P
EDN1 UCP2 LY86 C18orf54 ENSG00000236164 ENSG00000228976 PRRT4 HECTD1 TRERF1 JSRP1 MIR3165 AC020659.2 FABP5P5 ENSG00000259450 IKBKB AC009093.4 AC025437.4 STOX2 LOC100996660 CEP192P1 ZBTB4 PLBD2 ARHGEF10 PSME3IP1 SAMD4B
AL512288.1 KATNAL2 FGF18 NKG7 AHNAK2 FSBP FAM107B MIR5191 NCOA3 LINC00528 KCNH4 UST XRCC2 KLLN TEKT3 SELENBP1 LOC124905134 DLL3 NTNG1 TRIM65 RSBN1L MT-ND4 DUSP15 STX16 C6orf47
AGPAT4-IT1 DDX41 AL645608.8 ENSG00000196295 MIR3926-2 HIF3A PUM1 H1-2 OSBPL11 SNORD60 SNX14 ARL15 BCLAF1 HCRTR1 INSR NF2 ZIC3 CD36 LIM2 ENSG00000277694 MAGI2 HMGA2-AS1 AL450468.2 FSCN1 NUP88
LOC124900291 NDUFV1 MACF1 DYNC1I2 HOXA13 ENSG00000267737 FBXO4 BPTF NYAP1 ENSG00000219608 ENSG00000280852 ZNF101 GTF2IP4 DLD TMEM277P TRDJ3 CORO1A NRG1 WHAMM SPATA24 TEP1 ALDH1A1 IL17B ASPNAT METAP1
RN7SL774P CREB3L3 LMLN ADAMTSL1 RNMT LDB3 COMMD3 MAPK1IP1L ENSG00000237170 ENSG00000272562 CCAR2 RNY3P14 LOC124900268 MLF1 NR1D1 NPRL2 AC245014.3 TMUB2 ADPRS PRICKLE2 SIT1 SPNS1 NT5DC3 SRGAP3 PCED1B
IDH3G RORB DGLUCY NBN LINC02845 LOC105370047 JPH4 NDUFAF4 MIR4512 LOC124901405 SEL1L WBP1 ACTR3 BRCA1 RSAD1 NRBP1 DUSP16 CALY RN7SKP175 SLC9A9 ENSG00000246334 KPNA1 ZSWIM4 YIPF4 DLK1
DNAJB11 ENSG00000267751 BAIAP3 SDC4 MEX3B PPID CBX3 MOGS USP21 TFB2M TRAJ31 MIR5680 KLHL2 TNS1 SHLD1 GTF3C4 ZNF23 LOC124906348 KIFC1 EIF3A LINC01960 AC067930.1 VEGFC SELENOK DENND4A
SAMM50 LOC124904695 PDLIM7 WDFY3-AS2 ZBTB7C AC109460.4 GAL3ST1 DGKE CAPN12 TCTN3 SETD6 ACTR2 PTMS KCTD1 ARHGAP26 ARPC1B ZFP41 ZNF93 TADA2A BEND4 EBAG9 DDX59 IGSF8 MED30 CDCA5
ALG14 DCLRE1A RPL10AP6 LINC02950 GTF3C5 CCDC88B FGFR1 LINC00486 ZNF624 RUVBL2 LNCOG AL513314.1 DSCAML1 TIMP1 UQCC5 NT5C2 IDH2 SNX27 PAXIP1 ENSG00000260274 HOXB2 CD74 OVCA2 AL135818.2 MTND5P20
RPP14 BTG3-AS1 GSK3B-DT AVL9 CDCA7 COPS3 ZNF627 TXNIP GINS2 PARP2 RNY1P10 ANGEL1 DAXX FTL HLA-DQA1 AMOTL2 AC106028.2 DLGAP4-AS1 RPTOR ZKSCAN3 CCR3 PPP1R16A TMPOP2 RHPN1 CD44
PICART1 GFPT2 ZBTB3 ENSG00000163602 NDUFV1-DT TSPAN4 TSKU DOCK4 RBM24 BCL2L2 AKR1B10P2 NFIA APBB3 TMEM87B ENSG00000255508 P4HB ADGRG6 MECP2 SHOC2 DORIP1 SLC25A37 ENSG00000197912 ENSG00000278966 PAMR1 ZNF56P
NDUFS7 ATF2 RNU4-49P ULK2 UPK2 NFATC2IP AL158042.1 AC097065.2 ALG10 GPD1L PLS1 NUDCD3 CBX8 NR2C1 ENSG00000259164 SAP30L CPEB2-DT MICAL2 EOLA1-DT ENSG00000198211 MIR3181 CTTNBP2 PCLAF SERTAD1 ACOX1
MIRLET7I ENSG00000233008 TLE3 GCC1 CHCT1 RNU11 SRC KCTD11 LINC02039 ATP6V1D RIC8A PTPN18 TEX14 LINC01116 FBXW2 GNG12-AS1 LOC105372295 AP004609.1 ENSG00000279752 HEXD XNDC1N DENND1C ACADS TGFBR3 PFAS
ZNF595 GNA12 SBNO2 LENG1 POPDC3 INAFM1 RASAL2-AS1 RASAL1 PPFIA1 AC023669.1 SPRY2 ENSG00000267477 CDC42SE2 VCL API5 ACADVL TATDN1 ENSG00000224897 RPS8 ECT2 ANO10 SLC4A8-AS1 INKA2-AS1 DRG2 ANXA11
C19orf48P COL7A1 RWDD3-DT SBDSP1 AGO3 NDUFAF7 SLC44A3-AS1 LHX9 AKR1B15 LOC105369187 DPM2 AF064860.1 TRAF5 PSMD10 SATB2 ADAM17 SH2D2A MNX1 LINC02756 ENSG00000230400 PKIG KIAA0930 ENSG00000225940 KLRK1 ZNF768
SRD5A3-AS1 ENSG00000256594 ARHGEF25 H2AJ ATAT1 TOMM22 ENSG00000251484 PSMB3 RPS15AP23 ZNF678 CCL7 TBK1 PMPCB KDM3A RPL8 PPARG NBPF25P ENSG00000280287 MKLN1-AS ODAD4 ABCB9 KLF13 LINC00881 ENSG00000272524 RPL17
ENSG00000273189 IGSF9B PCP4L1 ICAM4 L2HGDH AP000233.1 SNHG15 C2CD3 ENSG00000231424 LOC100507384 TCTA GABARAP AC040904.1 G6PD ENSG00000222438 AC079598.1 CCL4 TUBB CASKIN2 RRP7BP DCTN3 FANCA WAPL ENSG00000269921 EXT1
OST4 DKK2 AC084082.1 ENSG00000231758 ENSG00000283485 ZMYM4 DAPK2 FAM229A SETD1B BUB3 GSPT1 NQO2 POLG GTF2F2 ENSG00000226803 GPATCH2 LINC01128 AC095057.2 ARF3 ECRG4 FBXO3 GDAP1 CDCA7L RAD1 CEP20
RNU5E-4P AL359397.2 UCHL5 ENSG00000234784 FMNL3 LOC124900916 BMP6 SUMF2 NR4A1 MRPS12 AMZ1 CD34 TM9SF3 RAB4B INO80E HTR3B ZNF212 WDR31 TAGAP SEPTIN7-DT ZFX-AS1 ZMYND8 GLCE ENSG00000248993 ORC6
ZNF91 BCDIN3D-AS1 ENSG00000260213 VAC14 LINC02210-CRHR1 CRELD1 CAMTA2 OTULIN NCK1 OGDHL ENSG00000283627 TRMT6 ENSG00000272205 NKIRAS1 AC092265.1 PCYT1A SH3BP4 OXSR1 ITGB6 CTHRC1 ZNF132 RDH10 DDX10 EPB41L5 PSMC2
LINC01776 ENSG00000258711 ENSG00000249776 CAMKK1 CAD ARMC7 AP003969.1 LINC01730 C8orf58 GANAB HRCT1 TGFBR2 ENSG00000254333 TSG101 RRP15 AL136376.1 DCUN1D4 RAB26 CSNK1E ATG4A ZNF461 ENSG00000276116 PAK1 ZNF217 LINC00304
ENSG00000234999 AC026341.1 VTRNA1-3 SESN1 CDC20-DT STX5-DT APBA2 CAP1 FAM234A CDC42EP2 MIR5087 CTSW FAR2 TIAM1 SCARNA17 ENSG00000249406 WDR13 ROMO1 ARMC10 RPSAP52 ZNF670 CACUL1 CRELD2 AP001330.4 MAP4K3-DT
TMEM214 LOC107985532 BEGAIN AC064836.3 STAU2-AS1 ENSG00000279235 ENSG00000283549 ATAD2 RNVU1-26 RBMS1 AC127024.2 TNRC6C-AS1 AL645608.2 CAPSL-DT TMEM209 ENSG00000243024 PRPH FANK1-AS1 CALM1 BBS10 UQCR11 AZIN2 IPO9-AS1 INPPL1 ATIC
PIGL WFS1 HSD52 PLPP6 ENSG00000234494 H2BC16P MTMR7 ARHGEF17 LINC00910 ENSG00000253945 Metazoa_SRP NUCKS1 LINC01547 CFAP144 MLX NXF1 STIP1 TP53INP1 LOXL1-AS1 AC104123.1 NUDC CLPB EIF2B5 LINC01629 EXOSC3
ENSG00000232855 TIMM22 BRD2 IZUMO4 AFG1L ALDOA SSU72 AC011466.1 URB1 IKZF2 AL133445.2 ZNF563 TMEM102 RPL36P6 SETDB2 UBE2H SMURF2 DCLK2 CD302 RN7SKP241 ENSG00000274396 H1-5 MRPL19 TXLNB COL4A6
DNMT3A PPP1R10 SIX4 LINC02098 GCNT3 ENSG00000280277 PIGB HMGN5 ENSG00000253111 PCBP3 AL049747.1 VAT1 PRIM2 MIR6719 EFNA1 VAMP8 LOC100130731 LMCD1 ZNF181 CDADC1 LOC100422399 SFSWAP TMEM128 PCBP2 ANAPC10
CNST MALRD1 ENSG00000269755 SYT8 AC140118.1 SBNO1-AS1 BLOC1S1 HSPB9 SPSB3 TGFB1 SKIL AC098479.1 VPS51 CYP19A1 ENSG00000282381 AC112236.2 FLRT3 AF121898.1 AL158151.4 EGFLAM-AS1 AGFG2 VMP1 AC093152.1 CDK11A SEC22B
ZNF8 ABCA5 ZNF436-AS1 ENSG00000275645 ENSG00000267597 ARHGAP1 PFKP FOXC1 AL138831.1 ENSG00000234816 PSMD8 CEP295 MARCHF8 ENSG00000266904 SURF4 TDP1 XPO6 ENSG00000232675 ENSG00000249741 SNX21 ENSG00000230457 SPRY1 GARNL3 DDA1 AKR1C1
ENSG00000239899 PEDS1-UBE2V1 ENSG00000249743 TOB2 CIBAR1 HEATR4 PSPH ENSG00000267268 EEF2 HDAC11 TBCC PIK3R2 ZC3H6 ANKHD1-DT ZNF143 AC011731.1 ENSG00000227014 C9orf43 CPLANE1 IGF2BP2-AS1 PRKDC SMUG1 ACSL3 RPRD2 ANO8
RNU4-40P RNF115 NUDT18 TXN2 UGP2 AP4E1 ZNF708 USP39 PPIL1 CDKN3 MAML1 SNORA44 AL360012.1 AC017002.1 UBE2QL1 EGR3 RPL23 SORT1 POLD4 PPM1K-DT SCHIP1 AC105384.1 MZF1 ENSG00000255159 ENSG00000266373
SEC23IP RRAGAP1 CMPK1 ADAD2 CACNA1A SDAD1P1 ZCCHC9 ENSG00000228328 MON1B TAOK1 NR1D2 KMT2B PRKAA1 ZSCAN2 EXTL2 AP001970.1 LAPTM4A MT-ND2 FOXD1 ENSG00000257839 RAB17-DT WNK4 ENSG00000276100 HSPA8 NPAT
AC005786.2 XIST SLC2A11 ALG5 PARP9 EPCAM ENSG00000144455 TRIM69 CYFIP1 RILPL1 MRPL44 ENSG00000276528 ALDH6A1 AC004053.1 SMNDC1 SCML4 TXNDC16 PABPC4 AC090559.2 AP1G1 SDF2L1 CCN1 ENSG00000256966 MTND2P2 SMIM26
SLC9A1 MIDEAS-AS1 TTC33 PIM3 RHBDF2 GTPBP2 DAB1-AS1 DNAJC27-AS1 PSMG3-AS1 PDGFRB LMF1 ENSG00000203761 ELAVL4 SPCS1 CCDC158 ENSG00000273701 ENSG00000269110 FKBPL LINC00575 ZNF79 BNC2-AS1 SLC38A4-AS1 CDR2L RN7SL87P ELOVL1
MRTFA ENSG00000232115 PROSER3 DNAH7 ENSG00000223478 RNU2-63P ENSG00000268230 ITGB2 TMEM9 GUCY1A2 RNU6-67P RNF139 SKA2 ENSG00000270500 ENSG00000261459 ENSG00000230030 TRMT9B AC013652.2 SNRPD1 AGPS-DT RNVU1-4 AC023509.3 WDFY3 ZBTB8B HOXA1
SUV39H2 ENSG00000260338 MRPS11 ENSG00000248925 LPCAT3 ENSG00000259003 SEPTIN7 SAMD11 MIR378D2HG PSME4 RAB30 ENSG00000279106 CEP350 AC099066.1 ZNF738 DCXR-DT FBXL3 ZBTB11 NUTF2 BLOC1S5 DCAF4 TELO2 NOP53 ENSG00000204188 ENSG00000272677
MZB1 RRAGC-DT MIR760 SKA1 ENSG00000259562 TAF2 KLF10 EIF5AL1 AL512408.1 VTA1 SEC22A ARHGAP45 DEPDC4 CISD3 VCAM1 VEZF1 CDK19 MRFAP1 LOC102724023 SEPTIN11 COMP TMOD1 MTUS1 HIBCH ENSG00000236569
PDE4A LOC124905040 FAP ENSG00000238123 LINC02798 CCDC71L DPP3P2 IRAK4 MTRFR ENSG00000228242 FAM187A BX284668.6 ENSG00000258539 ENSG00000270711 RELCH NR6A1 SLC7A7 UBE2F STK17B PHF5A RFNG HNRNPA0 PANK4 TRAK1 FAM107A
AP000911.1 MRPS18C PSMC3IP ENSG00000237753 HGSNAT LINC01271 SOX11 ARMH3 ENSG00000234282 RNU6-572P ENSG00000272888 MCM3AP CDK13 ZNF442 HOXB3 PSMD4 MAPKAP1 RDUR MMAB ENSG00000257097 FRS2 MROCKI MRPS17 ERAP1 PNISR
ENSG00000234311 TAOK2 TMEM127 ENSG00000230918 PTCD1 HMGB3P31 HIPK3 SPRING1 NISCH OSBPL3 CHMP2B DOLPP1 OSER1 ENSG00000226965 RNY1P1 AL354726.1 ENSG00000229052 NCS1 NSUN4 CIAO3 ENSG00000261884 SEC61B NDUFC2-KCTD14 AC096745.2 RPS14
DOCK7 OR7E21P BSDC1 NDUFS3 LINC00667 SYPL1 CRPPA-AS1 ENSG00000180385 ZNF441 ENSG00000111671 AC006547.2 EGFR TSTD2 CABIN1 CAPN7 TRIP13 MIR4288 PLCXD1 ICE1 SLC2A5 TRBV13 PPP2R1A ENSG00000255139 ACBD5 TOE1
CLEC17A ZNF24 OSGIN1 MAD1L1 MPP2 HNRNPA3 ENSG00000264187 LINC01878 AC008572.1 ENSG00000267261 AC012615.4 PEPD PTRH2 XPOTP1 PRKAR1A TMEM38A PIGO SEL1L2 ZBTB14 NME4 ATP2C1 EMC3 ENSG00000234626 ASXL1 LINC00460
GBA1 ENSG00000226441 SLFN5 AC012615.1 ZFPM1 ENSG00000205622 GSTO1 MBOAT7 ENSG00000225969 ATF7IP ZNF778 GLS2 PRLR AC090198.1 PNRC1 ENSG00000261067 COQ8A ENSG00000233797 THBS3-AS1 TMEM248 THBS3 SH2D3A ENSG00000278334 TMX2-CTNND1 AC087289.2
ZNF195 ENSG00000274322 NRL LARP7 LIMK2 SZRD1 ARHGEF2 RLIMP2 ACCS EBNA1BP2 MIR4437 ARIH1 RAB40A ZNF324 LINC02863 ADGRL2 SYDE1 SCYL2 ZGRF1 KLC4 AC018766.1 ENSG00000236751 LINC02226 TRAJ24 NDUFAF3
NECTIN3 AL121892.1 VSTM2L ENSG00000229878 RB1CC1 ZNF878 SNORA60 RABGGTA PLCG1 ENSG00000279584 LRP10 LINC02392 ENSG00000253320 AC019193.2 LINC01518 COPS8-DT MAP4K2 ENSG00000176124 ADAM22 LINC03143 ALG1L10P PGAP2 DOT1L-AS1 NOSIP AC092171.4
ENSG00000213077 AL136980.1 CCN5 ZSWIM3 BBS4 ELK4 THAP1 PMF1-BGLAP Z99943.1 BTBD2 NUBP1 ID1 GASK1B-AS1 NSUN3 ARHGEF6 COPS7B ENSG00000259522 CDH13-AS2 HEXA-AS1 TNRC6B TMT1A SNRPB2 TRPS1 MAP2K5 PKNOX2-DT
GUSB ANKRD62 OXA1L WHR1 SNHG17 MERTK GLI4 PLAGL1 CD226 POLDIP2 FBXO6 UXT ENSG00000251131 IFT122 COL5A1 ENSG00000279504 ENSG00000198948 OSBP AC078846.1 POU3F1 FXYD2 TCTN1 TSKU-AS1 SEMA6A-AS1 ENSG00000251171
BMS1P4-AGAP5 ENSG00000259788 OMD LNX1 PCYT2 LRRC17 CAPN2 UTS2B AP001437.1 GALNT15 DLG3 LLGL2 FAR2-AS1 PPIL3 CSK ENSG00000270896 LINC01537 NEXN-AS1 CUL7 REPS2 OXR1 ULBP3 HOOK3 AMZ2 AZIN1
ENSG00000278863 EHD4 NDUFS4 MOB1A TMEM129 MFSD1 MRPL20-AS1 GALNT10 ANKRD16 ZBTB17 IFNG-AS1 SAV1 RUFY3 PPP1R9B ENSG00000277705 TANGO2 AC078802.1 PMEL FREY1 TPK1 RAD51D HSPB1 AC100791.1 LOC105372435 GSTZ1
BBOX1-AS1 LYRM2 GPD2 SGCD POLK SNX15 DNHD1 WASL CSTB STXBP2 DSTN ENSG00000196951 CD300LB POLH NAV3 COX5B ENSG00000234261 PPP4R3A NUDT1 MFSD8 UQCC3 AL121890.5 ENSG00000151611 EIPR1 SCLY
AC133550.3 COX6B1 TPCN1 AC130650.2 CFAP69 RPLP0P12 GDF2 SDHAP2 TMEM126B ENSG00000213560 ATPAF2 NMUR1 ATXN1L ENSG00000233263 ASPH RHOBTB2 BZW1-AS1 RNU7-27P FRG1-DT OCIAD2 RPUSD1 STX17 FRMD6 MT-RNR2 NDUFB11
TCF25 GPR141 DNAJB5-DT ADK ENSG00000279161 LTO1 HERPUD1 H4C3 ZBTB10 QPCT BCL7C TRPM1 CDC42SE1 SACM1L CASC18 ENSG00000233723 AAMP VPS39 ENSG00000186369 GPRC5C KBTBD7 PNMA1 ENSG00000261071 ENSG00000205056 COL4A5
LAMB2 AC007496.1 SRRM1 AASDHPPT VPS13B POSTN SEPTIN9 H2AC12 ALDH4A1 CD99P1 ENSG00000273998 ADGRA3 MGAT4A IGLON5 LINC00427 USP22 NCEH1 ENSG00000258623 ISG15 LONP2 MIR199A2 DDX11-AS1 NEK10 SHROOM3 MIR4526
POLR2M VN1R11P DYNC1H1 C8orf82 KANTR ACAT1 CNNM2 ALG12 NDUFA11 BIRC5 AC016588.1 OR13C6P LINC03034 RNA5SP493 COL6A4P1 C4orf33 LINC02518 AL359878.1 ZNF579 ENSG00000282995 LINC02683 NCOR2 SLX4IP F2RL3 LOC105372424
SLAMF1 DCP1B MYO1E SLC25A45 SIX3-AS1 ENSG00000237655 MT-ATP6 LOC102467226 AC008914.1 RNU6-560P RRAGB ZC3H4 SBF2-AS1 KLHDC4 ENSG00000198106 IL2RB ATPAF1 SOD2 MALT1 KLHDC2 CTDSPL BTBD1 HSPA4L ZNF543 FAM163B
ESYT2 CSF2RB LOC101927259 GALNT2 AC004917.1 OR2B11 ZNF567 ANKRD34A ZNF551 CFAP97 CALD1 MIR3665 FUT3 ENSG00000236136 CCDC18 BCAP31 AJAP1 BLTP3A DDAH2 ENSG00000257345 LINC00642 ENSG00000266296 EIF4H FGF9 BBC3
DUS3L ENSG00000256837 TPM3P9 ENSA AL031773.1 ENSG00000275372 PDIA4 HSBP1 ZCCHC10 MIR550A2 LINC01873 PTPN14 RYR3 ENSG00000249846 CTTNBP2NL AC025284.1 MED20 SEC61A1 TSFM TRIM33 EDF1 AC020900.1 STMND1 AC093904.1 GFPT1
FKBP3 AVIL ITGAE SRF LOC105377543 DEAF1 CETN3 BX890604.1 MPLKIP ENSG00000164053 AC091271.1 GNAL AJ003147.2 MPHOSPH8 DAPK1 EPS15-AS1 PAXBP1 CTSA RIF1 PPP1R18 TNS2 AC104794.2 SPART-AS1 LINC01535 CNTN5
KDM5C MIR933 TSLP ORMDL1 AC087752.3 MSS51 NME5 PAM LOC124903372 SDCBP C2orf68 ENSG00000281420 UEVLD HSCB PLEK WDR25 JMJD6 EFCAB6-DT TMEM167A HGS AC097641.2 ZNF486 STK4 ANKRD23 PATZ1
AKNA NFE2L1-DT LINC01132 UQCRC1 LOC101927344 OGFOD2 ENSG00000258829 YWHAH-AS1 AMIGO2 TSPAN18 VPS9D1 NAA30 CSNK1G1 DCLK1 AC079760.1 ST8SIA6 RANBP10 CCR5 VEGFD RNASET2 SMARCC2 BCAR1 LRRC23 GTF2IP12 SUGCT
MIIP SERTAD2 ASTL ANKS6 ENSG00000280139 PRKG1 ENSG00000255198 B4GALT6 NUP85 TUBA1A LRP5 USP49 PRKAR2A-AS1 LINC00940 ZMAT3 MIR4425 MTTP SLC35G2 MTHFD2 AC100835.1 SLC17A7 VEPH1 CD72 HELLS ENO1
AKAP10 C1orf167-AS1 PIMREG STK17A ZNF593OS ATP8B3 CYTH1 CORO6 LRCH3 LOC124900285 POLG2 FBXO42 LAX1 ENSG00000268889 AP3M1 MGC16275 RGS12 STAG3 CCNYL2 LINC02268 ENSG00000225762 RNU6-869P AHI1 CEP152 MKLN1
H4C16 SVEP1 AK1 ENSG00000281039 COG4 PDP2 CYREN MAGOH-DT VPS35L RRP7A ATP5F1E ENSG00000267059 GLUD1P3 PDCL FDXACB1 CCDC88A MIR548AJ1 AC074044.1 FLCN AP002807.1 HMGN2 ENSG00000250770 NEK9 RBM15-AS1 STT3A-AS1
CT69 PRDM1 UBE2V1P4 ZSCAN21 HNRNPF XPNPEP1 DUSP22 HYMAI RAP2C MIR3659HG SNX17 AC093702.1 ENSG00000261549 ENSG00000270811 UNC80 IFI6 MTRF1L EMP1 AC020905.1 AC090826.2 MARVELD3 RFFL AC114956.1 EEPD1 ATP13A3
TMC1 DIMT1P1 POU2F1 KDSR-DT ENSG00000226864 KDM5B DAAM1 DLG2 ENSG00000203804 UBE3A RBMS3 AL162171.1 ENSG00000257820 CRBN ENSG00000259609 LOC124906144 MT-TQ ZC3H12D RABGGTB TESMIN MTCH1 SKIC2 MIR6133 MKKS PELP1-DT
PPT2-EGFL8 TXNRD1 LINC02029 RDH10-AS1 RORA C2CD2 PDLIM1 PTK6 ADAM9 ANKDD1B IMP3 YPEL5 CPS1 CYLD-AS1 RNA5SP486 ENSG00000265794 LINC00703 SQSTM1 ME2 ENSG00000277752 DIPK2A AL355076.2 SNX11 HSD17B1-AS1 PLAT
SLPI WASHC2A TCAF2 CHCHD3 PIAS1 DIO3OS TANGO6 LINC02613 EIF2S1 LOC124902860 MIR4538 DHX36 CAMK2A LSM4 DYRK4 RPL35 TMEM179B ENSG00000282501 ENSG00000267436 BFSP2 HPCAL1 NAP1L2 SNHG4 RBKS NUFIP1
HOXC9 POC1B-GALNT4 GCC2 PGAP6 DDX60L SERF2 RAB7A OSBPL9 VDAC1P13 G3BP2 SPARC MAPT RIGI ENSG00000206828 SIPA1L3 ZNF263 RNU4ATAC16P DNAJC7 AC137630.3 RBCK1 EML6 ENSG00000234789 NFATC2 CSTF1 TMEM237
ENSG00000237854 DCN ENSG00000263682 TRIM6-TRIM34 EPHX3 MAN2C1 SNORD118 ENSG00000280154 MIR1302-3 CXXC5 RNU6-1275P NT5C3A PPP1CB CEP85L MYL11 TRMT44 MIR3177 NCOA7 ENSG00000283352 SHBG FLJ46284 SYNJ2 SPHK1 TACC2 RAPGEF5
FAM135A EDC3 ENSG00000270111 SPATA17 HSD17B12 XRRA1 SPRYD4 ENSG00000253330 ZNF608 TUBB2B LRRTM4-AS1 AC084125.4 SNORA50C ETFDH RBM7 ARHGEF12 TRPV3 ENSG00000225711 NDUFC1 ZFP36L2 PREPL PRCD ZNF439 PEAK1 USP9X
RNY1P6 PCF11 AC087190.2 SNED1 TYSND1 SKP1 ENSG00000259088 LOC124902477 CDKL5 DNER FNIP2 AC015819.2 TRPC6 IL15 ENSG00000270993 SCNN1B AGPAT3 ENSG00000203441 ATP6V1C1 PKMYT1 TTC17 RASL10B AC009812.1 LINC02166 THOC6
SMPD2 COL5A2 NCAM1-AS2 NDUFAF1 UHMK1 TUT7 SOS1 ERV3-1 ELF3 MIR591 KRTAP19-1 LRRIQ1 ENSG00000246982 TRAPPC11 SLC25A51 DCTN6-DT FADD AP002856.3 TMEM132A MYEOV RFTN1 COX7A2 DAB2 ENSG00000239552 ENSG00000283451
RPS19 AHRR AATF CAVIN3 MARS2 CEPT1 TEX26-AS2 ZNF784 LOC105370941 RNU2-17P ENSG00000227946 SPECC1 CCDC8 HINT3 AL354861.2 ZNF271P WIPI1 ENSG00000233098 VCF2 ARL6IP6 EGLN1 LINC02873 TRAJ28 ZNF771 RPS7
MIR210HG DCAF8-DT ENSG00000260608 DNAJC11 SMASR ENSG00000281721 BCRP2 ENSG00000258404 MAPK13 AKAP8 MFSD6 SLAIN2 RPL9P25 KLHL12 CLEC16A FARP1-AS1 PDLIM4 PHLDA3 CPNE8 RPS27 TMTC2 ST6GALNAC3 ADGRF3 DPF2 AC009126.1
NRSN2 ZNF730 PLEKHA3 DIS3L2 ENSG00000269303 CINP FALEC ZHX1 AGK MID1IP1 MAP2K3 AC062015.1 TYW5 MYO18B ENSG00000262692 RNU7-20P BMP2 ENSG00000263829 CBX5 PKD1L2 KRT18P65 BANK1 ENSG00000249623 COX16 RHOT2
MCF2L ZDHHC13 CASP8 SCO1 ULK3 AC135048.3 SDC1 BAP1 ZNF675 ICE2 FUZ KIAA0513 DGKA ENSG00000215900 AC005696.1 AC132872.3 FAM204A BCL10 SMIM36 MPHOSPH10 TOLLIP-DT NME1-NME2 SPX TTC9-DT DOCK9
AC108136.1 RPL37 AC008763.1 ZNF211 BAHCC1 SCIMP PLTP AC005229.4 ENSG00000215878 AC005332.4 TBP ENSG00000225046 TUBB6 PRCC CBFB VIPR1 TBC1D17 H3C10 JPX HSD3B7 TNRC6A AURKA SERP1 NAP1L6P MAP3K20
TUBD1 HSDL1 ANK2 GLRX3 GLIPR1 ENSG00000215440 SPMIP3 PIAS3 CCDC9 FBXO34 BCO2 SUPT4H1 GTF3C2 LANCL2 PRKCD MIR338 ENSG00000223745 PIN1 CISH RMI1 SLC38A10 LINC02897 TRBV12-4 WDFY1 HDGFL2
BTK HCG11 NDUFB2 TCP1 TEX261 ZFP90 AQP5 SHOX2 MCF2L2 ENSG00000283563 ZER1 RPLP1 SORCS1 RPS15AP29 MRPS25 PPT2 NFKBID MYO1H FAM220A ENSG00000247199 ASPHD1 HASPIN ENSG00000243402 GPAT4 ATOSB
LSAMP ENSG00000273654 EPHA4 NADK2 IRF3 ADGRL1 PTPRR JAG2 HCG27 FZD4 ENSG00000279236 DNASE1L3 AVPI1 AC139530.1 RNA5SP180 SHCBP1 BCCIP RAB35-AS1 ENSG00000237276 MIR3650 ENSG00000251196 AC005306.1 BLTP2 CD8A TNPO1
BRI3 NCALD HEBP2 ENSG00000267145 DRC10 AC135279.4 FAM3C ZNF805 SMIM14-DT PTPRA ENSG00000205105 CPPED1 TAPT1 CRYZL1 ENSG00000215237 PKHD1L1 RNU6-369P GPSM3 ENSG00000264538 AC084036.1 AL731577.1 TRBV6-4 ABHD4 MIOS CTIF
DUS4L H2BC12 SLC26A11 HENMT1 AP006621.1 ENTPD6 ENSG00000279605 SIN3A CCDC82 MRNIP PSMD1 RN7SL418P HRAS ENSG00000258774 ZNF649-AS1 GOSR1 CTSZ BRAT1 ENSG00000272869 WBP11 HSD17B2 LINC00670 UNC5C RXRA PSTPIP2
MAPK3 H2AC6 LINC00652 TMEM263 KBTBD6-DT BBX PNMA5 ESM1 STX3 ENSG00000243243 SNAPC2 AL139412.1 KIAA0753 GUSBP1 ENSG00000276680 PSEN2 GCN1 RFX1 RCAN1 SC5D LRP1B CLIC4 ENSG00000280155 NBEAL2 VDAC3
NDUFA6 GLCCI1 RNF141 ITGB3BP ENOX2 VCAN PDXP-DT AL356289.1 SNORA13 ISL1 SH3TC2 PEDS1 LOC124900256 LYPLAL1 TTLL11 ARL5A FXN SLIRP SLC30A7 LINC03099 ENSG00000255819 ENSG00000254887 PBRM1 VXN AP002770.1
FLRT1 INTS12 C12orf75-AS1 PPM1D ENSG00000253434 CCDC88C HNRNPCP9 COPG2 NADK CEP70 POR KDM1B PRKAB1-AS1 MIR505 U2SURP AC122688.2 BNIP1 RNU7-79P CEBPA FZD4-DT KDM2B ESPL1 PTDSS1 DNMBP FAM227A
C5orf63 UBALD1 LINC02102 CCDC28A-AS1 ZBP1 TOP2B ENSG00000225978 TAFA2 DCUN1D5 DZIP1L FZD9 GPI PRP4K ENSG00000232098 TTBK2 VKORC1 IGF1R PAPSS2 LINC02174 TMC2 ARHGAP6 JOSD1 MLLT3 TM7SF2 ENSG00000218672
PHLPP1 AL049780.2 VIRMA SIDT2 FHL2 BIVM SECISBP2 FZD3 AL023881.1 NDUFB7 CITED1 DNAJC21 UAP1 ELOF1 CHP1 CTNNBIP1 SLITRK6 GATD1-DT AC006159.2 DIAPH1 RICTOR PGAM5 AL513320.1 SNHG12 ENSG00000258633
SNX22 PIEZO2 FBXO34-AS1 HES1 DNAI7 MANF ZFP30 ENSG00000253257 FOXO1 SH3GL1 TP53INP2 LNPEP VPS4B LINC01638 EPHX4 HAP1 MIR4507 HEXIM1 ZNF682 AUTS2 LINC00189 KRTAP4-9 DECR2 PRDM9 SEPTIN4-AS1
RBM41 SNX18 GPS1 ACACA PAQR8 LINC00161 ERMN ENSG00000218586 TRA2A RN7SL384P SIPA1L1 VMA22 ENSG00000242791 RANBP17 GPR137 LINC00629 ENSG00000269181 CCDC78 SERPINI1 CTNNA3 LLPH LINC02210 MIR924HG RABGAP1 CHD1
PSMB4 RAB40C SLC12A6 AC015795.1 AC074011.1 MN1 FAM86B1 GOLGA8A HYPK PYGO2 NSMCE1-DT TRAP1 ENSG00000259079 VPS45 SSH1 RBM27 COBLL1 EDA CREM ENSG00000241754 LOC124904242 AC015813.1 GCLC C14orf93 LOC102723701
ENSG00000279539 CDK5RAP2 EXOC6 GTF3A POLE CCN2 RPL9P30 DDN AC017048.2 HSPA12A DNAJB5 GFRA3 AC016687.2 RAB2B ANKRD12 EPCIP-AS1 SLC2A3 ENSG00000279166 OSER1-DT ENSG00000215483 RAB35 SNORA57 AC008280.3 DHDDS HTR2B
SPG11 SMIM29 ZNF814 SH3TC1 DDB2 H1-3 PPP1R37 BLOC1S6 AC004771.4 ENSG00000230671 AKAP6 MIR4655 SFTPB HPDL BATF3 MLEC PDLIM5 EPB41L3 ATP1A1 GDPGP1 PLEKHO1 TEX22 EIF2A TUBA1B AD000671.3
ROBO2 TRIM28 CHMP3 ENSG00000230385 TMEM274P FBXO24 TRIM27 TENT5B ARID4A BLOC1S3 TRIOBP AC078777.1 PSMA6 XRN1 ZFYVE16 CCDC86 ARHGAP31-AS1 ENSG00000227383 ENSG00000279164 WDR38 MRPL2 AL137071.1 AC145207.2 C3AR1 ENSG00000269054
H4C5 NME2 ATF6-DT SERTAD3 TOP1 NFYB AMIGO3 SASH1 PTPN21 SLC49A4 ANKUB1 HNRNPUL2 ATXN7L3-AS1 TREX1 IDH1-AS1 ATF6B SOCS3-DT SORBS3 APBB2 SLC39A13 CDCA3 DGKH RCOR1 ZNF25-DT KLF3
COIL ENSG00000230155 AC091544.2 CKS1B AP003068.1 AC015726.1 PRKAR2A AC145285.3 AC243960.1 ENSG00000257379 AL035420.3 SMG6 RAI1 ABCA4 MYL12B AC073314.1 ENSG00000265008 VPS37A FBLN5 ENSG00000227313 LINC02909 NFIC TPD52 CLCN3 TRAF6
RFC3 PKN3 CLIC1 RNF185 ENSG00000215486 ATP11A FGFR3 RPL34 OLMALINC RNU6-1291P ENSG00000258690 TPRA1 PPCDC TSHZ1 ENSG00000182109 RIOK3 CRIM1 MDM2 AP3S1 PIAS4 NVL ENSG00000267676 LINC03227 CCZ1P1 FAM133B
SUSD1 MMP11 ENSG00000277511 GAA TM9SF2 LOC101926907 SEC22C DCAF15 MMP2 TMEM150C FBXO16 AGL TTPAL SH3KBP1 CERS5 TBCK AC079834.2 ENSG00000237436 ALOX5 PNKP SPPL2B SAR1A MTR RPS6KA2-IT1 ARHGEF39
SLC15A3 THAP10 MMS22L ZNF200 MGAT3 ENSG00000269859 CPAP AL391863.2 KIAA1191 STX11 ZNF107 MITF CEP89 EXO5 RAG2 ZFYVE1 ENSG00000283023 TNS3 ENSG00000259115 CCDC9B DNAJB1 LSG1 SLC35A4 SIAH2 MRPS21
